Set: Erythroderma
Species: Homo sapiens
Database: Harmonizome dataset DisGeNET Gene-Disease Associations
Description: An inflammatory exfoliative dermatosis involving nearly all of the surface of the skin. Erythroderma develops suddenly. A patchy erythema may generalize and spread to affect most of the skin. Scaling may appear in 2-6 days and be accompanied by hot, red, dry skin, malaise, and fever. (Human Phenotype Ontology, HP_0001019)
Link: https://www.disgenet.org/browser/0/1/0/C0748052
Set type: disease
Association: gene-disease associations curated from genetic association studies
Measurement: genetic association by data aggregation from genome-wide association and other genetic association studies

Genes (10):
CD34, ACE, IL17A, HLA-E, IVL, ICAM1, HLA-A, IL37, ANG, TNF
